Organism: Drosophila melanogaster
Source: FlyEnrichr library GO Molecular Function 2018
Set type: genes annotated to a Gene Ontology molecular function

Genes (39):
- Upf1 (Upf1 RNA helicase)
- vas (vasa)
- l(2)37Cb (lethal (2) 37Cb)
- rad50 (rad50)
- Ddx56 (DEAD-box helicase 56)
- Dhx15 (DEAH-box helicase 15)
- Rtel1 (Regulator of telomere elongation helicase 1)
- Ddx1 (Dead-box-1)
- CG9143 (uncharacterized protein)
- Suv3 (Suv3 helicase)
- rept (reptin)
- tst (twister)
- CG11403 (uncharacterized protein)
- Prp5 (pre-mRNA processing factor 5)
- mle (maleless)
- pea (peanuts)
- rec (recombination-defective)
- Xpd (Xeroderma pigmentosum D)
- Hel89B (Helicase 89B)
- obe (obelus)
- Hel25E (Helicase at 25E)
- Dbp45A (DEAD box protein 45A)
- Sec63 (Secretory 63)
- sip1 (septin interacting protein 1)
- pths (porthos)
- Rhau (RHAU helicase)
- hay (haywire)
- Brr2 (Brr2 U5 snRNP complex subunit)
- Rs1 (Rs1)
- nbs (nbs)
- bel (belle)
- Mtr4 (Mtr4 helicase)
- pont (pontin)
- Prp16 (pre-mRNA processing factor 16)
- Blm (Bloom syndrome helicase)
- CG9630 (uncharacterized protein)
- ais (aramis)
- CG8611 (uncharacterized protein)
- CG10333 (uncharacterized protein)

Set: ATP-dependent helicase activity (GO:0008026)
